Malignant neoplasm of endometrium
Homo sapiens, DisGeNET, curated associations

UMLS: C0007103
Class: Neoplastic Process

Associated genes (18):
- PTEN (phosphatase and tensin homolog): score 0.60; CGI; 0 papers
- CTNNB1 (catenin beta 1): score 0.40; CGI; 0 papers
- EGFR (epidermal growth factor receptor): score 0.40; CGI; 0 papers
- FGFR2 (fibroblast growth factor receptor 2): score 0.40; CGI; 0 papers
- MSH6 (mutS homolog 6): score 0.40; CGI; 0 papers
- MLH1 (mutL homolog 1): score 0.40; CGI; 0 papers
- MSH2 (mutS homolog 2): score 0.40; CGI; 0 papers
- PMS2 (PMS1 homolog 2, mismatch repair system component): score 0.40; CGI; 0 papers
- POLE (DNA polymerase epsilon, catalytic subunit): score 0.40; CGI; 0 papers
- FBXW7 (F-box and WD repeat domain containing 7): score 0.34; CGI; 0 papers
- SPOP (speckle type BTB/POZ protein): score 0.33; CGI; 0 papers
- PIK3R2 (phosphoinositide-3-kinase regulatory subunit 2): score 0.32; CGI; 0 papers
- ATR (ATR checkpoint kinase): score 0.31; CGI; 0 papers
- MAX (MYC associated transcriptional regulator X): score 0.31; CGI; 0 papers
- PMS1 (PMS1 homolog 1, mismatch repair system component): score 0.31; CGI; 0 papers
- CUX1 (cut like homeobox 1): score 0.30; CGI; 0 papers
- RAD21 (RAD21 cohesin complex component): score 0.30; CGI; 0 papers
- AXIN1 (axin 1): score 0.30; CGI; 0 papers
